Organism: Homo sapiens
Source: miEAA, miRPathDB GO Cellular component mature

microRNAs (7):
hsa-miR-18b-5p, hsa-miR-30a-5p, hsa-miR-15b-5p, hsa-miR-1-3p, hsa-miR-4735-3p, hsa-miR-615-3p, hsa-miR-449b-3p

microRNA set: membrane coat
